Transcription factor: SOX21 (SRY-box transcription factor 21)
Species: Homo sapiens
Database: ChEA3 tissue library, other lower GI
Content: genes co-expressed with the factor in samples of this tissue

Co-expressed genes (300):
LHX8, PAICSP4, ZNF804B, TEX47, RP11-424I3.1, OR5P2, SOX2, PPP1R3A, PAX9, AP000857.2, TMPRSS11A, OR5P3, GRHL3, OR5E1P, MTND4LP9, OR5P4P, RPL18AP14, DUTP3, DPPA2P1, HNRNPCP6, FBN2, IL1RAPL2, CAPNS2, TXNP5, USP9YP28,
ANKRD20A10P, AGKP1, CTB-56J15.1, IBSP, RP11-292B8.2, TEX15, RPS3AP42, LDHAL6DP, GPR87, RP11-119H12.4, YWHAQP9, VN1R76P, TBX5, OFD1P4Y, RANP2, TP63, RBM17P3, COL21A1, CAPNS1P1, DRD1, TATDN2P3, GPR139, PTPRZ1, OR52E7P, RBM17P2,
PSMA6P1, SLITRK6, DMRTA2, NDUFB4P2, SDAD1P4, FAT3, RP11-656G20.1, NFU1P2, HINT2P1, IL1RAPL1, RP11-232D9.4, RP11-479F13.1, ST13P16, CFL1P7, DNAJA1P4, GABRA1, AC002127.2, RP1-62D2.4, RP11-119H12.3, CDY4P, CTC-830E23.1, NWD2, RP6-60B16.1, RP11-169K19.1, RP11-556O9.3,
RP11-160H12.3, RP11-777B9.5, OVCH2, SGO1P1, SNX2P2, RP11-777B9.1, EIF4A1P12, SERPINE4P, GOT2P1, OXGR1, OR5P1P, CTD-2530H12.5, KRT4, RAD51AP2, RARB, FAT4, FOXP2, RP11-111A24.2, AC005307.3, RP1-106C24.1, AC098592.7, NKX6-1, LRRTM3, NEK4P1, ZNF385D,
PDE5A, RP11-576C2.1, RPL17P19, IRS4, GFRA1, SEPTIN14P12, CTD-2146O16.1, HNRNPA1P72, LUZP2, RP11-673D15.8, ACTR6P1, RP11-311B14.1, RP11-87N24.1, MTND6P32, CENPUP2, NPM1P8, AC019070.1, SH3GL3, EFL1P1, PKP1, NEUROD4, PSMA6P4, SLC66A2P1, TBX18, SCEL,
NDUFB11P1, ZNF285CP, KIAA0408, RP11-5N19.3, MEOX2, BMP15, ZMAT4, RP11-526I8.2, AC133141.1, LSM1P1, STOX2, MTCYBP32, RP11-209D20.2, FAM47A, CNTNAP4, ARPP21, H1-6, SRY, ELF5, ALK, SCN7A, CADM2, MAGEE2, RP11-342L8.2, R3HDM2P1,
RP11-491H9.3, SEMA3C, RBM17P1, CNTNAP2, FRMPD4, RPS15AP3, SNRPGP1, RP11-395M19.1, RP11-459D20.1, CNMD, RBMS3, SHH, RP11-753G20.2, RP11-484D4.3, PCDH18, RP11-618N24.1, FBN1, NRK, HAPLN1, RP11-415D17.1, HS3ST5, TMEFF2, RPE65, HIGD1AP17, RP11-211N8.6,
KCNT2, ZNF804A, RAB9B, RP11-261B23.2, RPL23AP33, NRXN1, HADHAP1, GABRB2, SLC5A7, RP11-17G11.1, KCNH8, EGFEM1P, NUDT19P4, WDR82P2, AC021876.4, MTCYBP2, GRIK3, SPARCL1, RP11-1008M1.1, GAPDHP55, MEIS2, HAUS1P3, HS6ST2, SLITRK5, RP11-762B21.5,
MTND1P6, DUTP2, NEXMIF, RP11-345E19.2, PLAG1, CTD-2339M3.1, MAPK10, AC009474.1, SORCS3, RBM22P1, RNF11P2, PGAM1P9, RP5-1173P7.1, MDGA2, PEG3, NTRK2, CTC-303L1.1, ASCL1, ELAVL2, CA10, ACTR3BP4, OGN, CDK6, RP11-797J4.1, CISD1P1,
DSCAM, CTD-2566J3.2, GPR22, ANOS1, AMELX, WDR49, RP11-328J14.2, RP11-381E24.4, HMGCLL1, ITGA8, PAX1, CDH26, MTND1P24, SLITRK1, COL20A1, KCNQ5, AGTR2, RP11-638L3.2, HDAC1P1, RPA2P1, THAP12P4, RP11-353J17.3, RP11-90E9.1, RP11-75A9.1, ADGRL2,
RP11-351O1.3, CNTNAP3B, SSBP2, GABRB1, PPP1R12A, ZEB2, CTD-2266L18.1, NMTRQ-TTG12-1, JAKMIP2, UTY, RP13-395E19.4, SOX11, BNC2, HMGB1P28, ARL2BPP5, RPL21P109, CTD-3018O17.6, RP11-211A18.1, MESTP4, CYTL1, GLYATL1P2, PATE3, NLGN4Y, ANXA1, RP11-713H12.2,
EPHA3, TRPC6, RP6-149D17.1, OR10A3, KCTD10P1, PDE1C, RP11-365D23.2, PKIA, RP11-707M1.1, SLC35F1, TUBAP4, TAS2R50, SCAND3P1, TAS2R43, RP11-846F4.10, ANK2, DLG2, GS1-165B14.2, RALGPS2, HNRNPA1P29, RP11-272L13.4, TMEM178B, RP11-111A24.1, GOLGA8F, COX6CP10
